GO term: tRNA (m1A) methyltransferase complex
Species: Xenopus laevis
Database: Gene Ontology annotations
Description: A protein complex involved in the catalysis of the formation of the modified nucleotide 1-methyladenosine (m1A) in tRNA. In yeast, it is a heterotetramer of two subunits, Gcd10p and Gcd14p, while in bacteria and archaea it is a homotetramer.
Identifier: GO:0031515
Parent terms: is a tRNA methyltransferase complex
Aspect: cellular component
Evidence codes: IEA electronic annotation

Genes annotated directly: part of, IEA (4):
- trmt61b.L (tRNA methyltransferase 61B L homeolog)
- trmt6.L (tRNA methyltransferase 6 L homeolog)
- trmt61a.L (tRNA methyltransferase 61A L homeolog)
- trmt6.S (tRNA methyltransferase 6 S homeolog)
